methionine adenosyltransferase activity
Homo sapiens, miEAA, miRPathDB GO Molecular function mature

microRNAs (2):
hsa-miR-21-3p hsa-miR-4756-5p
